Micropogonias undulatus: curated Gene Ontology annotations
Source: UniProt-GOA
Evidence codes: IDA direct assay; IMP mutant phenotype; ISS sequence or structural similarity

adenylate cyclase-activating G protein-coupled receptor signaling pathway (biological process, GO:0007189)
- gper1 (G protein-coupled estrogen receptor 1): involved in, IDA PMID:18420744

cellular response to estradiol stimulus (biological process, GO:0071392)
- gper1: involved in, IDA PMID:19931550; involved in, IDA PMID:18420744

cellular response to gonadotropin stimulus (biological process, GO:0071371)
- gper1: involved in, IDA PMID:18420744

intracellular zinc ion homeostasis (biological process, GO:0006882)
- slc39a9 (Zinc transporter ZIP9): involved in, IDA PMID:28633436

negative regulation of meiotic cell cycle (biological process, GO:0051447)
- gper1: involved in, IDA PMID:18420744

negative regulation of oocyte maturation (biological process, GO:1900194)
- gper1: involved in, IDA PMID:18420744

steroid hormone receptor signaling pathway (biological process, GO:0043401)
- gper1: involved in, IDA PMID:19931550

zinc ion transmembrane transport (biological process, GO:0071577)
- slc39a9: involved in, ISS

mitochondrion (cellular component, GO:0005739)
- slc39a9: located in, ISS

nucleus (cellular component, GO:0005634)
- esr1 (Estrogen receptor): located in, ISS
- slc39a9: located in, ISS

perinuclear region of cytoplasm (cellular component, GO:0048471)
- slc39a9: located in, IDA PMID:25014354

plasma membrane (cellular component, GO:0005886)
- gper1: located in, IDA PMID:19931550; located in, IDA PMID:18420744
- slc39a9: located in, IDA PMID:25014354; located in, ISS

G protein-coupled receptor activity (molecular function, GO:0004930)
- slc39a9: enables, IDA PMID:25014354; enables, IDA PMID:28633436

androgen binding (molecular function, GO:0005497)
- slc39a9: enables, IDA PMID:25014354; enables, IDA PMID:28633436

steroid binding (molecular function, GO:0005496)
- gper1: enables, IDA PMID:18420744
- esr2 (Estrogen receptor beta): enables, ISS

steroid hormone binding (molecular function, GO:1990239)
- gper1: enables, IDA PMID:19931550

zinc ion transmembrane transporter activity (molecular function, GO:0005385)
- slc39a9: enables, IMP PMID:28633436; enables, ISS
